Organism: Homo sapiens
Source: Alliance of Genome Resources disease annotations
Evidence codes: IAGP association of genotype and phenotype; IEA electronic annotation

Associated genes (1):
- MUSK (muscle associated receptor tyrosine kinase): implicated, IAGP | implicated via orthology, IEA based on Musk (Mmu)

Disease: congenital myasthenic syndrome 9
A congenital myasthenic syndrome characterized by autosomal recessive inheritance of defects in postsynaptic neuromuscular junctions, reduced miniature endplate potential amplitude, proximal muscle weakness and episodic respiratory insufficiency that has material basis in homozygous or compound heterozygous mutation in the MUSK gene on chromosome 9q31.
Identifier: DOID:0110670
Synonyms: CMS9; congenital myasthenic syndrome 9, associated with acetylcholine receptor deficiency
Parent terms: is a autosomal recessive disease; is a congenital myasthenic syndrome
